Organism: Homo sapiens
Source: GTRD 20.06 (part 1 of 2)
Method: at least one ChIP-seq meta-cluster of the factor in the promoter, -1000 to +100 bp from the transcription start site

Bound genes (5543):
AADAT, AAGAB, AAMDC, AAMP, AARSD1, AASDHPPT, AASS, AATF, ABAT, ABCA11P, ABCA17P, ABCA3, ABCB10, ABCB8, ABCC10, ABCE1, ABCF2, ABCF3, ABCG1, ABHD10, ABHD12, ABHD13, ABHD17B, ABHD18, ABHD2,
ABITRAM, ABLIM2, ABR, ABRAXAS1, ABRAXAS2, ABT1, ABTB2, AC002310.4, AC003102.1, AC004771.4, AC004803.1, AC004895.1, AC005332.1, AC005332.4, AC005342.1, AC005523.1, AC005759.1, AC006116.9, AC006482.1, AC007250.1, AC007881.3, AC008056.1, AC008060.2, AC008572.1, AC008686.1,
AC008735.1, AC008738.1, AC008897.2, AC009126.1, AC009133.4, AC009163.7, AC009271.1, AC009309.1, AC009812.1, AC009961.1, AC010319.3, AC010327.5, AC010336.1, AC010997.3, AC011445.2, AC011466.1, AC011468.5, AC011498.1, AC011815.1, AC012313.7, AC012368.1, AC013394.1, AC013565.3, AC015795.1, AC016027.1,
AC016257.1, AC016383.1, AC016738.1, AC017053.1, AC018607.1, AC018653.3, AC019131.1, AC020900.1, AC020922.4, AC022146.2, AC022154.1, AC022613.2, AC023509.3, AC023669.1, AC024575.1, AC024909.1, AC025262.1, AC025287.2, AC026191.1, AC026471.1, AC026780.2, AC034102.3, AC040174.2, AC055717.2, AC064801.1,
AC067817.1, AC067930.1, AC068057.1, AC068205.2, AC068473.5, AC068831.6, AC069185.1, AC073050.1, AC074032.1, AC074044.1, AC074286.1, AC078846.1, AC079070.1, AC079305.1, AC079305.3, AC079352.1, AC080013.5, AC083843.2, AC084082.1, AC087664.1, AC090527.3, AC091729.2, AC091730.1, AC091965.1, AC092140.2,
AC092295.1, AC092468.1, AC092757.2, AC092810.3, AC092944.1, AC093620.1, AC098850.2, AC100778.3, AC100781.1, AC103591.3, AC103724.3, AC103952.1, AC103993.1, AC104187.1, AC104985.2, AC106028.2, AC106873.1, AC106874.1, AC109439.2, AC110760.1, AC110769.2, AC112187.3, AC112220.2, AC114401.1, AC114956.1,
AC115618.1, AC124283.1, AC125494.1, AC126323.3, AC127002.2, AC127496.5, AC129492.2, AC132872.1, AC133550.3, AC139530.1, AC142472.1, AC145285.3, AC242426.2, AC242426.3, AC243585.2, AC243960.1, AC245052.1, ACAA1, ACACA, ACAD10, ACAD11, ACAD8, ACAD9, ACADM, ACADSB,
ACAP2, ACAP3, ACBD3, ACBD4, ACBD5, ACD, ACIN1, ACO2, ACOT13, ACOT7, ACOX1, ACOX3, ACP1, ACP2, ACP6, ACP7, ACSL3, ACTMAP, ACTN4, ACTR1A, ACTR1B, ACTR2, ACTR3, ACVR1C, ACVR2A,
ACYP1, ACYP2, AD000671.3, ADAM17, ADAM23, ADAM29, ADAM9, ADAMTS3, ADAMTS6, ADAP2, ADAT2, ADD1, ADD3-AS1, ADGRA2, ADGRB3, ADGRF3, ADGRG1, ADGRV1, ADIPOR2, ADM, ADNP, ADPGK, ADPRM, ADSS2, AEBP2,
AF111167.1, AF129408.1, AFF4, AFF4-DT, AFG1L, AFG2B, AFG3L2, AFTPH, AGBL5, AGBL5-AS1, AGPAT1, AGPAT4, AGPAT5, AHCTF1, AHCY, AHCYL1, AHDC1, AHI1, AHI1-DT, AHSA1, AIDA, AIFM1, AIRIM, AJ011931.1, AJUBA,
AK2, AK7, AKAP11, AKAP13, AKAP6, AKAP8, AKIP1, AKIRIN1P1, AKNAD1, AKR1D1, AKT1S1, AKT2, AKTIP, AL008635.1, AL009181.1, AL020994.1, AL020997.2, AL021878.2, AL023803.3, AL023806.1, AL031432.3, AL034428.1, AL118558.3, AL121944.1, AL121987.1,
AL132857.1, AL133297.1, AL133551.1, AL137856.1, AL138831.1, AL138831.2, AL139099.4, AL139246.5, AL139384.2, AL139412.1, AL157813.1, AL158152.2, AL158835.2, AL160291.1, AL161937.1, AL353708.1, AL353771.1, AL354956.1, AL355001.2, AL355075.4, AL356488.2, AL357314.1, AL357558.1, AL358790.1, AL359232.1,
AL360012.1, AL390816.2, AL391704.1, AL392046.1, AL442128.2, AL449266.1, AL450344.3, AL512604.3, AL512625.2, AL590302.1, AL590787.1, AL590867.1, AL592430.1, AL627171.1, AL671710.1, ALAD, ALB, ALDH1A2, ALDH4A1, ALDH5A1, ALDH6A1, ALG1, ALG10, ALG10B, ALG14,
ALG3, ALG5, ALG8, ALKBH2, ALKBH3, ALKBH4, ALS2, AMACR, AMD1, AMN1, AMN1-AS1, AMZ2, AMZ2P1, ANAPC1, ANAPC10, ANAPC13, ANAPC2, ANAPC4, ANAPC5, ANGEL1, ANGEL2, ANGPT1, ANK2, ANK3, ANKHD1,
ANKHD1-DT, ANKHD1-EIF4EBP3, ANKIB1, ANKMY2, ANKRA2, ANKRD1, ANKRD10, ANKRD11, ANKRD26, ANKRD27, ANKRD28, ANKRD34A, ANKRD37, ANKRD46, ANKRD49, ANKRD54, ANKRD6, ANKS1B, ANKZF1, ANO3, ANO4, ANO6, ANP32E, ANXA2, AOPEP,
AP000317.1, AP000350.5, AP000769.2, AP000781.1, AP000936.1, AP001062.2, AP001172.2, AP001267.2, AP001271.1, AP001412.1, AP001437.1, AP003059.2, AP005202.1, AP006219.1, AP1G1, AP1M1, AP2A1, AP2B1, AP2M1, AP2S1, AP3B1, AP3D1, AP3M1, AP3M2, AP3S1,
AP3S2, AP4B1, AP4M1, AP4S1, AP5M1, AP5S1, APBB3, APC, APEX1, APEX2, APH1A, API5, APIP, APOBEC3D, APOBEC3G, APOLD1, APPL1, APPL2, APTR, APTX, AQR, ARB2A, ARF4, ARFGAP3, ARFIP1,
ARG2, ARGLU1, ARHGAP1, ARHGAP26, ARHGAP4, ARHGEF1, ARHGEF18, ARHGEF37, ARHGEF40, ARID1A, ARID1B, ARID2, ARID3B, ARID4A, ARID4B, ARID5B, ARL13B, ARL2BP, ARL3, ARL5B, ARL6, ARL6IP1, ARL6IP6, ARMC1, ARMC5,
ARMC6, ARMC7, ARMC8, ARMH4, ARNT, ARPC1A, ARPC2, ARPC3, ARPC5, ARPC5L, ARPP21, ARRB1, ARRDC3, ARRDC3-AS1, ARRDC4, ARSK, ART5, ARV1, ASAH1, ASB16-AS1, ASB7, ASB8, ASCC1, ASNSD1, ASPH,
ASS1, ASXL1, ASXL2, ASXL3, ATAD1, ATAD2, ATAD3A, ATAD3B, ATF1, ATF3, ATF5, ATF6B, ATF7, ATF7-NPFF, ATF7IP, ATG10, ATG12, ATG2A, ATG3, ATG4B, ATG5, ATG7, ATG9A, ATL1, ATM,
ATOSA, ATOSB, ATOX1, ATP10D, ATP13A4, ATP1A1, ATP1B3, ATP2C1, ATP5F1C, ATP5F1D, ATP5IF1, ATP5MC1, ATP5MC2, ATP5MC3, ATP5ME, ATP5MF, ATP5MF-PTCD1, ATP5MJ, ATP5MK, ATP5PF, ATP5PO, ATP6V0A4, ATP6V0D1, ATP6V0D1-DT, ATP6V1A,
ATP6V1D, ATP6V1F, ATP6V1G1, ATP6V1G2, ATP6V1G2-DDX39B, ATP6V1H, ATP8B2, ATPAF2, ATR, ATRAID, ATRN, ATXN10, ATXN2, ATXN2L, ATXN3, AURKA, AURKAIP1, AZI2, AZIN1, B3GALNT2, B3GALT5, B3GALT9, B3GNT5, B4GALT5, B4GALT6,
B9D1, BABAM2, BAG6, BAHCC1, BANF1, BANP, BAP1, BAX, BAZ1B, BAZ2A, BBC3, BBS1, BBS12, BBS2, BBS4, BBS9, BBX, BCAR3, BCAS2, BCCIP, BCKDHA, BCKDHB, BCL10, BCL2L1, BCL3,
BCL7A, BCLAF1, BCRP2, BDNF-AS, BDP1, BET1, BFAR, BFSP1, BHLHE40, BHLHE40-AS1, BHLHE41, BIRC5, BIRC6, BKGD, BLCAP, BLM, BLOC1S4, BLOC1S6, BLTP1, BLVRB, BLZF1, BMF, BMPR1A, BMPR1B, BMS1P4,
BMS1P4-AGAP5, BNC2, BNIP1, BNIP2, BNIP3, BNIP3L, BOD1, BOD1L1, BOLA1, BORCS7, BORCS8, BPGM, BPHL, BPNT1, BPTF, BRAP, BRAT1, BRCA1, BRD2, BRD8, BRF2, BRK1, BRMS1L, BROX, BRPF3,
BSCL2, BSDC1, BSG, BTBD3, BTD, BTF3, BTRC, BUB3, BUD13, BUD13-DT, BX284668.6, BYSL, BZW2, C10orf88, C11orf65, C11orf71, C12orf43, C12orf60, C12orf76, C14orf119, C15orf40, C15orf61, C16orf46, C17orf75, C18orf32,
C18orf54, C19orf44, C19orf47, C19orf48P, C19orf53, C1GALT1, C1GALT1C1, C1orf159, C1orf174, C1orf35, C1orf50, C1orf53, C1orf74, C2, C22orf23, C22orf46P, C2CD2L, C2CD3, C2CD5, C2orf42, C2orf69, C2orf76, C2orf92, C4orf33, C4orf46,
C5orf15, C5orf34, C6orf118, C6orf136, C6orf52, C6orf58, C6orf62, C6orf89, C7orf25, C8orf44, C9orf43, C9orf72, C9orf85, CA13, CA2, CAAP1, CAB39L, CABIN1, CACNA2D3, CACUL1, CACYBP, CADM2, CADPS, CALCOCO1, CALD1,
CALM1, CALM2, CALR3, CAMK2N1, CAMK4, CAMKMT, CAMLG, CAND1, CANX, CAPN14, CAPN3, CAPN7, CAPNS1, CAPRIN1, CAPS2, CARD10, CARD8, CARNMT1, CASC3, CASP3, CASP9, CAST, CATSPERD, CATSPERG, CBR4,
CBX1, CBX3, CBX5, CBX8, CBY1, CC2D1B, CCAR1, CCAR2, CCDC102B, CCDC107, CCDC12, CCDC126, CCDC127, CCDC13, CCDC142, CCDC146, CCDC150, CCDC163, CCDC167, CCDC171, CCDC174, CCDC18, CCDC181, CCDC186, CCDC191,
CCDC28B, CCDC30, CCDC34, CCDC43, CCDC47, CCDC51, CCDC59, CCDC61, CCDC66, CCDC81, CCDC9, CCDC90B, CCDC93, CCDC97, CCHCR1, CCM2, CCN2, CCNA2, CCNB1, CCNB2, CCND1, CCNG1, CCNG2, CCNH, CCNI,
CCNK, CCNT1, CCNT2, CCNYL1, CCPG1, CCT2, CCT3, CCT4, CCT6A, CCT6B, CCT6P1, CCT7, CCT8, CD101-AS1, CD200, CD226, CD24P5, CD84, CDC14A, CDC16, CDC25A, CDC25C, CDC26, CDC27, CDC37,
CDC37L1, CDC37L1-DT, CDC40, CDC42EP3, CDC50A, CDC5L, CDC6, CDC73, CDCA2, CDCA3, CDCA5, CDCA8, CDH10, CDH11, CDH20, CDIP1, CDK11A, CDK13, CDK20, CDK2AP2, CDK4, CDK5, CDK5RAP1, CDK7, CDK8,
CDKAL1, CDKL3, CDKL5, CDKN1C, CDKN2B, CDKN2C, CDKN2D, CDNF, CDR2, CDR2-DT, CDV3, CEACAM21, CELF3, CELF6, CELSR3, CENPA, CENPC, CENPCP1, CENPF, CENPK, CENPL, CENPM, CENPN, CENPO, CENPQ,
CENPT, CENPU, CEP104, CEP112, CEP120, CEP126, CEP128, CEP135, CEP15, CEP164, CEP170, CEP192, CEP250, CEP290, CEP350, CEP41, CEP57, CEP57L1, CEP63, CEP68, CEP85L, CEP89, CEP95, CEP97, CEPT1,
CERKL, CERS5, CERS6-AS1, CERT1, CETN2, CETN3, CETN3-AS1, CFAP119, CFAP126, CFAP144, CFAP161, CFAP184, CFAP20, CFAP210, CFAP251, CFAP276, CFAP298, CFAP298-TCP10L, CFAP410, CFAP418, CFAP54, CFAP61, CFAP68, CFAP96, CFAP97,
CFAP99, CFDP1, CFL1, CFL1P1, CGB7, CHAF1A, CHCHD1, CHCHD2P5, CHCHD4, CHD2, CHD7, CHD8, CHD9, CHEK1, CHMP4B, CHMP7, CHN1, CHORDC1, CHP1, CHPF, CHRNA2, CHTOP, CHURC1, CHURC1-FNTB, CIAO1,
CIAO2A, CIAO3, CIC, CIDECP1, CIMIP6, CIP2A, CIPC, CISD1, CISD2, CKAP2L, CKAP5, CKMT2-AS1, CKS2, CLASP2, CLBA1, CLCC1, CLCN5, CLCN6, CLDN11, CLDN12, CLEC16A, CLHC1, CLIC4, CLIP1, CLK1,
CLOCK, CLP1, CLPP, CLPX, CLSTN3, CLTA, CLTC, CLUL1, CMC2, CMPK1, CMTR1, CMTR2, CNBD2, CNBP, CNDP2, CNGA4, CNIH1, CNIH2, CNN3, CNNM2, CNOT1, CNOT12, CNOT3, CNOT6, CNOT7,
CNOT8, CNOT9, CNPY4, CNST, CNTN1, CNTRL, CNTROB, COA1, COA4, COA8, COG2, COG6, COL10A1, COL6A4P1, COMMD1, COMMD2, COMMD3, COMMD3-BMI1, COMMD6, COMMD8, COMMD9, COPB2, COPB2-DT, COPE, COPS2,
COPS4, COPS5, COPS7A, COPZ1, COQ10B, COQ4, COQ5, COQ6, COQ7, COQ7-DT, COQ8A, COQ8B, CORO1C, CORO7, COX11, COX14, COX15, COX16, COX18, COX5B, COX6A1, COX7A2, COX7A2L, COX7C, COX8A,
COX8CP1, CPEB1, CPEB3, CPLANE1, CPNE1, CPSF3, CRAMP1, CRBN, CREB3, CREB3L2, CREB5, CREBL2, CREBRF, CREBZF, CREM, CRHBP, CRIPT, CRISPLD1, CRLS1, CRNKL1, CROCCP2, CRTC3, CRYZ, CRYZL1, CSAD,
CSDE1, CSE1L, CSE1L-DT, CSF2RA, CSGALNACT1, CSNK1A1, CSNK1G3, CSNK2B, CSPP1, CSRNP3, CSTF1, CSTF3, CSTF3-DT, CSTPP1, CTDNEP1, CTDP1, CTDSPL2, CTH, CTIF, CTNNA2, CTNNB1, CTNNBIP1, CTNND2, CTNS, CTR9,
CTSL, CTU1, CUL2, CUL9, CUTA, CUTC, CWC25, CWF19L1, CXXC1, CXXC4, CYB5B, CYB5D2, CYB5R4, CYC1, CYCS, CYP1B1, CYP20A1, CYP2R1, CYP39A1, CYP4F8, CYRIB, CYTH2, DAAM1, DAB1, DACT3,
DACT3-AS1, DAD1, DAGLB, DAPK1, DAPK3, DARS2, DAXX, DAZAP1, DBI, DBP, DBT, DCAF12, DCAF13, DCAF16, DCAF4, DCAF6, DCAF7, DCAF8, DCAKD, DCC, DCDC1, DCLRE1B, DCN, DCP1A, DCP1B,
DCPH1, DCTN1, DCTN4, DCTN5, DCUN1D1, DCUN1D4, DCUN1D5, DCXR, DCXR-DT, DDB1, DDIT4, DDR1, DDX11, DDX11-AS1, DDX17, DDX18, DDX19A, DDX19A-DT, DDX23, DDX27, DDX39A, DDX39B, DDX39B-AS1, DDX41, DDX42,
DDX46, DDX49, DDX5, DDX51, DDX60L, DECR1, DEDD2, DEFB109F, DEMA1, DENND2B, DENND4A, DENND6A, DENND6A-DT, DENR, DEPDC1, DEPP1, DEPTOR, DESI1, DET1, DFFA, DFFB, DGLUCY, DGUOK, DHDDS, DHODH,
DHRS13, DHRS2, DHRS7B, DHRS9, DHTKD1, DHX32, DHX33, DHX34, DHX35, DHX40, DHX8, DIABLO, DIAPH1, DICER1, DIMT1, DIP2A, DIP2B, DIPK2A, DIS3, DISP1, DKKL1, DLD, DLEC1P1, DLEU2, DLG2,
DLG4, DLGAP1, DLST, DLX1, DMAC2, DMAP1, DMD, DMWD, DMXL2, DNAAF10, DNAAF11, DNAH6, DNAI1, DNAI4, DNAI7, DNAJA1, DNAJA2, DNAJA2-DT, DNAJA3, DNAJB1, DNAJB11, DNAJB12, DNAJB4, DNAJB5, DNAJB5-DT,
DNAJB9, DNAJC1, DNAJC11, DNAJC16, DNAJC17, DNAJC18, DNAJC19, DNAJC2, DNAJC21, DNAJC24, DNAJC25, DNAJC25-GNG10, DNAJC27-AS1, DNAJC28, DNAJC3, DNAJC3-DT, DNAJC6, DNAJC9-AS1, DNAL1, DNALI1, DNM1L, DNMBP, DNMT1, DOCK4, DOHH,
DOK6, DONSON, DOP1A, DPAGT1, DPCD, DPF1, DPH3, DPM3, DPP8, DPP9, DPY19L2, DPY19L2P1, DPY19L2P2, DPY19L3, DPY19L3-DT, DPY19L4, DPY30, DPYS, DR1, DRAM2, DRC3, DRG1, DSN1, DST, DSTYK,
DTD1, DTD2, DTHD1, DTL, DTNB, DTWD1, DTWD2, DUS3L, DUSP11, DUSP12, DUSP18, DUSP19, DUSP6, DUT, DUX4L18, DVL2, DYNC1I2, DYNC2H1, DYNC2I1, DYNC2I2, DYNLL1, DYNLL1P6, DYNLT1, DYNLT2B, DYRK1A,
DYRK1B, DYRK2, DZIP1, DZIP3, E2F3, E2F6, E4F1, EAF1, EBLN3P, ECE2, ECH1, ECT2, EDEM2, EDEM3, EDN1, EDRF1, EDRF1-AS1, EDRF1-DT, EEF1A1, EEF1A1P23, EEF1G, EFCAB10, EFCAB11, EFCAB7, EFHB,
EFHC1, EGLN2, EGLN3, EHD3, EHD4, EHMT2, EID1, EID2B, EIF1, EIF1AD, EIF1B, EIF2A, EIF2AK1, EIF2AK3, EIF2AK3-DT, EIF2B1, EIF2B4, EIF2B5, EIF2S1, EIF2S2, EIF3A, EIF3D, EIF3E, EIF3F, EIF3H,
EIF3I, EIF3J, EIF3J-DT, EIF3K, EIF3M, EIF4A1, EIF4A3, EIF4B, EIF4E2, EIF4EBP2, EIF4ENIF1, EIF4G2, EIF4H, EIF5A, EIF5B, EIPR1, ELAPOR1, ELAVL2, ELAVL4, ELF1, ELF2, ELL, ELMO1, ELMOD1, ELMOD2,
ELOA, ELOC, ELOF1, ELP1, ELP2, ELP4, ELP5, ELP6, EMC1, EMC1-AS1, EMC2, EMC3, EMC4, EMC7, EMC9, EMD, EMG1, EMG1-1, EML2, EML6, EMSY, EMSY-DT, ENDOG, ENDOV, ENKUR,
ENPEP, ENPP3, ENSA, ENSG00000004866, ENSG00000064489, ENSG00000105793, ENSG00000111780, ENSG00000115239, ENSG00000119812, ENSG00000120341, ENSG00000120709, ENSG00000124224, ENSG00000124593, ENSG00000130703, ENSG00000133961, ENSG00000139323, ENSG00000140650, ENSG00000145979, ENSG00000149557, ENSG00000152926, ENSG00000158169, ENSG00000159239, ENSG00000163156, ENSG00000166848, ENSG00000167774,
ENSG00000167807, ENSG00000169093, ENSG00000170919, ENSG00000176124, ENSG00000176998, ENSG00000178636, ENSG00000178836, ENSG00000179362, ENSG00000180385, ENSG00000181222, ENSG00000182621, ENSG00000186047, ENSG00000186301, ENSG00000186369, ENSG00000187695, ENSG00000188280, ENSG00000188365, ENSG00000196096, ENSG00000196605, ENSG00000196826, ENSG00000196951, ENSG00000197912, ENSG00000200895, ENSG00000203321, ENSG00000203441,
ENSG00000203546, ENSG00000203648, ENSG00000206120, ENSG00000206145, ENSG00000213160, ENSG00000213177, ENSG00000213204, ENSG00000213228, ENSG00000213260, ENSG00000213297, ENSG00000214347, ENSG00000214439, ENSG00000215154, ENSG00000215184, ENSG00000215237, ENSG00000215447, ENSG00000223473, ENSG00000223635, ENSG00000223653, ENSG00000223745, ENSG00000223768, ENSG00000224032, ENSG00000224043, ENSG00000224063, ENSG00000224086,
ENSG00000224093, ENSG00000224157, ENSG00000224311, ENSG00000224416, ENSG00000224505, ENSG00000224647, ENSG00000224786, ENSG00000224857, ENSG00000224897, ENSG00000225173, ENSG00000225727, ENSG00000225920, ENSG00000225975, ENSG00000226324, ENSG00000226419, ENSG00000226756, ENSG00000226856, ENSG00000226859, ENSG00000227227, ENSG00000227540, ENSG00000227543, ENSG00000227775, ENSG00000227857, ENSG00000228015, ENSG00000228019,
ENSG00000228201, ENSG00000228265, ENSG00000228274, ENSG00000228318, ENSG00000228327, ENSG00000228340, ENSG00000228350, ENSG00000228393, ENSG00000228485, ENSG00000228624, ENSG00000228782, ENSG00000228801, ENSG00000228839, ENSG00000228928, ENSG00000229046, ENSG00000229249, ENSG00000229539, ENSG00000229608, ENSG00000229766, ENSG00000230021, ENSG00000230244, ENSG00000230310, ENSG00000230530, ENSG00000230647, ENSG00000230658,
ENSG00000230739, ENSG00000230879, ENSG00000230910, ENSG00000231154, ENSG00000231170, ENSG00000231188, ENSG00000231294, ENSG00000231564, ENSG00000231770, ENSG00000231827, ENSG00000232044, ENSG00000232104, ENSG00000233073, ENSG00000233396, ENSG00000233639, ENSG00000233672, ENSG00000233684, ENSG00000233806, ENSG00000233825, ENSG00000234690, ENSG00000234692, ENSG00000235347, ENSG00000235363, ENSG00000235371, ENSG00000235785,
ENSG00000235944, ENSG00000236156, ENSG00000236172, ENSG00000236445, ENSG00000236514, ENSG00000237027, ENSG00000237054, ENSG00000237586, ENSG00000237854, ENSG00000237945, ENSG00000237979, ENSG00000238123, ENSG00000239969, ENSG00000240790, ENSG00000241846, ENSG00000242001, ENSG00000242151, ENSG00000243024, ENSG00000244036, ENSG00000244573, ENSG00000245059, ENSG00000245281, ENSG00000245526, ENSG00000245552, ENSG00000245958,
ENSG00000246250, ENSG00000246263, ENSG00000246560, ENSG00000247199, ENSG00000247324, ENSG00000248121, ENSG00000248222, ENSG00000248275, ENSG00000248349, ENSG00000248708, ENSG00000249307, ENSG00000249333, ENSG00000249360, ENSG00000249362, ENSG00000249572, ENSG00000249786, ENSG00000249898, ENSG00000250061, ENSG00000250222, ENSG00000250576, ENSG00000250666, ENSG00000250740, ENSG00000250938, ENSG00000251131, ENSG00000251298,
ENSG00000251445, ENSG00000251463, ENSG00000252211, ENSG00000252438, ENSG00000253320, ENSG00000253413, ENSG00000253520, ENSG00000253535, ENSG00000253549, ENSG00000253553, ENSG00000253603, ENSG00000253633, ENSG00000253695, ENSG00000253720, ENSG00000254247, ENSG00000254427, ENSG00000254537, ENSG00000254554, ENSG00000254732, ENSG00000254762, ENSG00000255073, ENSG00000255104, ENSG00000255232, ENSG00000255234, ENSG00000255292,
ENSG00000255330, ENSG00000255439, ENSG00000255507, ENSG00000255508, ENSG00000255663, ENSG00000255835, ENSG00000255864, ENSG00000255966, ENSG00000256100, ENSG00000256206, ENSG00000256500, ENSG00000256566, ENSG00000256646, ENSG00000256725, ENSG00000256825, ENSG00000256861, ENSG00000256969, ENSG00000257135, ENSG00000257155, ENSG00000258033, ENSG00000258278, ENSG00000258325, ENSG00000258380, ENSG00000258653, ENSG00000258704,
ENSG00000258752, ENSG00000258790, ENSG00000258957, ENSG00000258999, ENSG00000259053, ENSG00000259164, ENSG00000259251, ENSG00000259308, ENSG00000259467, ENSG00000259522, ENSG00000259595, ENSG00000259664, ENSG00000259687, ENSG00000259788, ENSG00000259826, ENSG00000259848, ENSG00000259943, ENSG00000260057, ENSG00000260101, ENSG00000260159, ENSG00000260170, ENSG00000260233, ENSG00000260342, ENSG00000260450, ENSG00000260608,
ENSG00000260729, ENSG00000260742, ENSG00000260774, ENSG00000260806, ENSG00000260887, ENSG00000260927, ENSG00000260992, ENSG00000261067, ENSG00000261071, ENSG00000261072, ENSG00000261242, ENSG00000261313, ENSG00000261431, ENSG00000261487, ENSG00000261553, ENSG00000261637, ENSG00000261717, ENSG00000262099, ENSG00000262304, ENSG00000262481, ENSG00000262660, ENSG00000263020, ENSG00000263307, ENSG00000263396, ENSG00000263884,
ENSG00000264070, ENSG00000264538, ENSG00000264772, ENSG00000264920, ENSG00000265008, ENSG00000266904, ENSG00000266969, ENSG00000267002, ENSG00000267059, ENSG00000267140, ENSG00000267146, ENSG00000267173, ENSG00000267228, ENSG00000267245, ENSG00000267282, ENSG00000267340, ENSG00000267552, ENSG00000267590, ENSG00000267618, ENSG00000267642, ENSG00000267740, ENSG00000267751, ENSG00000267852, ENSG00000267858, ENSG00000267924,
ENSG00000268133, ENSG00000268173, ENSG00000268230, ENSG00000268400, ENSG00000268744, ENSG00000268858, ENSG00000268889, ENSG00000269038, ENSG00000269107, ENSG00000269145, ENSG00000269388, ENSG00000269473, ENSG00000269533, ENSG00000269859, ENSG00000269921, ENSG00000269961, ENSG00000270024, ENSG00000270136, ENSG00000270177, ENSG00000270316, ENSG00000270393, ENSG00000270549, ENSG00000270673, ENSG00000270876, ENSG00000271040,
ENSG00000271119, ENSG00000271538, ENSG00000271784, ENSG00000271853, ENSG00000271855, ENSG00000271857, ENSG00000271888, ENSG00000271889, ENSG00000271938, ENSG00000271991, ENSG00000272053, ENSG00000272081, ENSG00000272086, ENSG00000272146, ENSG00000272154, ENSG00000272162, ENSG00000272195, ENSG00000272205, ENSG00000272438, ENSG00000272459, ENSG00000272525, ENSG00000272645, ENSG00000272663, ENSG00000272677, ENSG00000272721,
ENSG00000272741, ENSG00000272772, ENSG00000272888, ENSG00000272969, ENSG00000272994, ENSG00000273004, ENSG00000273015, ENSG00000273025, ENSG00000273167, ENSG00000273217, ENSG00000273269, ENSG00000273291, ENSG00000273299, ENSG00000273345, ENSG00000273537, ENSG00000274430, ENSG00000274500, ENSG00000274760, ENSG00000275103, ENSG00000275198, ENSG00000275406, ENSG00000275646, ENSG00000275945, ENSG00000276089, ENSG00000276784,
ENSG00000277108, ENSG00000277444, ENSG00000277460, ENSG00000277468, ENSG00000277602, ENSG00000277826, ENSG00000278895, ENSG00000278905, ENSG00000278982, ENSG00000279166, ENSG00000279227, ENSG00000279259, ENSG00000279329, ENSG00000279363, ENSG00000279372, ENSG00000279407, ENSG00000279539, ENSG00000279584, ENSG00000279613, ENSG00000279692, ENSG00000279703, ENSG00000279737, ENSG00000279865, ENSG00000279879, ENSG00000279901,
ENSG00000279988, ENSG00000280122, ENSG00000280277, ENSG00000280367, ENSG00000280440, ENSG00000280893, ENSG00000281311, ENSG00000281620, ENSG00000281883, ENSG00000282278, ENSG00000282413, ENSG00000282682, ENSG00000282836, ENSG00000283201, ENSG00000283467, ENSG00000283529, ENSG00000283549, ENSG00000283563, ENSG00000283580, ENSG00000283619, ENTPD1-AS1, ENTPD3-AS1, ENTPD5, ENTPD7, ENY2,
EOLA2, EOLA2-DT, EP300, EPB41L1, EPB41L4A, EPC1, EPC1-AS1, EPC2, EPCAM, EPCIP-AS1, EPDR1, EPG5, EPHA3, EPHA5, EPHA5-AS1, EPHA7, EPHB1, EPHB4, EPM2A, EPM2AIP1, EPN2, EPRS1, EPS15L1, EPS8, ERBIN,
ERC1, ERCC2, ERCC4, ERCC5, ERCC8, ERGIC2, ERI1, ERI3, ERICH6B, ERLEC1, ERMN, ERP44, ERRFI1, ERV3-1, ESCO1, ESF1, ESRRA, ESYT1, ESYT2, ETAA1, ETFA, ETFDH, ETFRF1, ETNK1-DT, ETV3,
EVC, EVI5L, EXD1, EXD2, EXOC1L, EXOC5, EXOC6B, EXOC8, EXOSC1, EXOSC3, EXOSC5, EXOSC8, EXOSC9, EXT2, EYA1, EYA3, FAABTP, FAAP24, FABP3, FABP5P5, FADS1, FADS2, FAF1, FAF2, FAM111A,
FAM111A-DT, FAM133B, FAM13A, FAM151B, FAM151B-DT, FAM161B, FAM162A, FAM174A, FAM174A-DT, FAM181A, FAM181A-AS1, FAM185A, FAM193A, FAM193B, FAM204A, FAM216A, FAM219A, FAM220A, FAM227A, FAM227B, FAM229B, FAM234A, FAM240A, FAM32A, FAM76A,
FAM76B, FAM81A, FAM86JP, FAN1, FANCD2, FANCG, FANCL, FANK1, FARP1, FARS2, FASTKD1, FASTKD3, FASTKD4, FASTKD5, FAU, FBF1, FBN1, FBRS, FBXL16, FBXL19, FBXL19-AS1, FBXL5, FBXL9P, FBXO11, FBXO15,
FBXO21, FBXO22, FBXO31, FBXO33, FBXO34, FBXO34-AS1, FBXO36, FBXO38, FBXO42, FBXO46, FBXO7, FBXO9, FBXW11, FBXW2, FBXW7, FBXW9, FCHO1, FCHO2, FDFT1, FDPS, FDX2, FDXACB1, FDXR, FEM1A, FGD4,
FGF12, FGF14-AS2, FGF14-IT1, FGFR1OP2, FH, FHAD1, FHIP1B, FICD, FILIP1L, FIP1L1, FITM2, FIZ1, FKBP14, FKBP15, FKTN, FKTN-AS1, FLJ20712, FLJ30679, FLNC-AS1, FLRT3, FLVCR1, FLVCR1-DT, FLVCR2, FLYWCH1, FMC1,
FMC1-LUC7L2, FNBP4, FNDC3B, FNDC8, FNIP1, FNTB, FOCAD-AS1, FOSL2, FOXA3, FOXD1, FOXP2, FOXP4, FOXRED1, FRA10AC1, FREM1, FRG1, FRG1-DT, FRG1HP, FRMD4B, FRS3, FRY, FRYL, FSD1L, FSTL5, FTO,
FTSJ1, FTSJ3, FUBP1, FUNDC1, FUS, FUT9, FUZ, FXR1, FXR2, FYN, FYTTD1, FZD1, FZD8, FZR1, G3BP1, G3BP2, GABPA, GADD45A, GAK, GALK2, GALM, GAN, GANC, GAP43, GAPDH,
GAR1, GAR1-DT, GAREM1, GART, GAS5, GATAD2A, GATC, GATM, GBA1, GBA1LP, GCC2, GCDH, GCLM, GCSH, GDAP1, GDE1, GDF5, GDF9, GDPD1, GEMIN2, GEMIN6, GEMIN8, GEN1, GET1, GFER,
GFM2, GFOD2, GGCX, GGPS1, GHET1, GHRHR, GID4, GIGYF2, GIN1, GIPC2, GLB1L, GLCCI1, GLE1, GLG1, GLI1, GLIPR1L2, GLO1, GLOD4, GLRA3, GLRX5, GLTC1, GLUD1, GLUD1P3, GMCL1, GMEB1,
GMIP, GMNN, GNAI3, GNAQ, GNB2, GNE, GNG2, GNG3, GNL1, GNL2, GNL3, GNPDA2, GNS, GOLGA1, GOLGA2, GOLGA4, GOLGB1, GOLPH3, GOLPH3L, GOLT1B, GON4L, GON7, GOPC, GOSR1, GOT2,
GPAM, GPANK1, GPATCH11, GPATCH8, GPBP1L1, GPHN, GPN3, GPR137, GPR137C, GPR141, GPR19, GPR39, GPRC5B, GPRIN3, GPSM2, GPSM3, GPX7, GRB2, GRHL1, GRIA4, GRIP1, GRK5, GRK6, GRPEL1, GRPEL2,
GSDME, GSE1, GSK3A, GSK3B, GSK3B-DT, GSS, GSTA4, GSTCD, GSTK1, GSTZ1, GTF2A1, GTF2A1L, GTF2B, GTF2E1, GTF2E2, GTF2F1, GTF2F2, GTF2H1, GTF2H3, GTF2H4, GTF2I, GTF2IP12, GTF2IRD1P1, GTF3A, GTF3C3,
GTPBP1, GTPBP6, GTPBP8, GTSE1, GTSE1-DT, GUK1, GULP1, GZF1, H2AC11, H2AC20, H2AC21, H2AC8, H2BC11, H2BC21, H2BC9, H3-3B, H3C10, H3C12, H3C6, H4C3, HACL1, HADHA, HADHB, HAPSTR1, HARS1,
HARS2, HAT1, HAUS3, HAUS6, HAVCR2, HBP1, HBS1L, HCFC1R1, HCG25, HDAC11, HDAC11-AS1, HDAC2, HDAC7, HDAC9, HDGF, HDGFL2, HDIP1, HDLBP, HEATR1, HEATR5A, HEATR5A-DT, HEATR5B, HEBP1, HECTD1, HECTD2,
HECTD4, HECW2, HELQ, HEMK2, HES4, HEXA, HEXA-AS1, HEXIM1, HEXIM2, HIBADH, HIBCH, HIF1A, HIF1AN, HIGD2A, HINFP, HINT1, HINT3, HIPK1, HIPK1-AS1, HIRA, HIVEP2, HLA-DMA, HM13, HMBOX1, HMGB1,
HMGB3P22, HMGCR, HMGCS1, HMGN2, HMGN3, HMGXB3, HMGXB4, HMMR, HMOX2, HNF1A-AS1, HNRNPA0, HNRNPA1, HNRNPA2B1, HNRNPA3, HNRNPAB, HNRNPC, HNRNPD, HNRNPF, HNRNPH1, HNRNPH3, HNRNPL, HNRNPLL, HNRNPM, HNRNPR, HNRNPUL1,
HNRNPUL2, HNRNPUL2-BSCL2, HOMER1, HOMEZ, HORMAD2, HORMAD2-AS1, HP1BP3, HPGD, HPS5, HRH3, HS3ST3B1, HSD11B1L, HSDL2, HSF2BP, HSP90B1, HSPA13, HSPA14, HSPA9, HSPBP1, HSPD1, HSPE1, HSPE1-MOB4, HSPH1, HTD2, HYCC1,
HYCC2, HYKK, IARS1, ICE1, ID1, ID2, ID2-AS1, ID4, IDE, IDH1, IDH3G, IER3IP1, IFI6, IFNAR1, IFRD1, IFRD2, IFT122, IFT140, IFT172, IFT20, IFT27, IFT38, IFT46, IFT56, IFT57,
IFT70A, IFT74, IFT80, IFT81, IFTAP, IGF2BP3, IGFLR1, IGHMBP2, IGHV6-1, IGHVII-28-1, IGLVV-66, IGSF9B, IK, IKZF2, IKZF5, IL12A, IL36RN, IL4I1, IL5, IL6ST, IL6ST-DT, ILF2, ILF3, ILF3-DT, IMMP1L,
IMMT, IMP4, IMPA2, ING1, ING3, ING4, INIP, INKA1, INKA2, INO80B, INO80B-WBP1, INO80C, INPP4B, INPP5B, INPP5F, INPP5K, INSIG2, INTS10, INTS12, INTS13, INTS14, INTS2, INTS3, INTS4, INTS5,
INTS6, INTS6-AS1, INTS8, INTS9, INTU, INVS, IP6K1, IP6K2, IPO11, IPO4, IPO5, IQCE, IQCH, IQCH-AS1, IQGAP1, IRAG1-AS1, IREB2, IRF2BP1, IRF2BPL, IRGQ, ISG15, ISG20, ISG20L2, ISLR2, ISOC2,
IST1, ITCH, ITFG2-AS1, ITGAV, ITGB1, ITGB1-DT, ITGB1BP1, ITGB3BP, ITGB8, ITK, ITPR1, ITPR1-DT, ITPRID2, ITSN1, IVD, IVNS1ABP, JAG2, JAK2, JAKMIP2, JAM3, JARID2, JMJD1C, JMJD4, JMJD6, JOSD2,
JPX, JTB, KANK1, KANSL1, KANSL1L, KANSL2, KANSL3, KARS1, KAT14, KAT6B, KATNAL1, KATNBL1, KBTBD3, KBTBD4, KBTBD6, KBTBD6-DT, KBTBD7, KBTBD8, KCNAB2, KCND3-AS1, KCND3-IT1, KCNH2, KCNIP2-AS1, KCNJ12, KCNQ2,
KCNT2, KCTD16, KCTD21, KCTD21-AS1, KCTD3, KCTD5, KCTD9, KDM1A, KDM1B, KDM2A, KDM2B, KDM3A, KDM4A, KDM5C, KDM6B, KDM8, KDSR, KHDRBS1, KHSRP, KIAA0586, KIAA0753, KIAA1143, KIAA1328, KIAA1586, KIF11

Factor: POU3F2 (POU class 3 homeobox 2)
